CHRNA6 (Homo sapiens): relations recorded in curated interaction databases

CHRNA6 interacts with LYNX1 (IntAct) [PMID 27460145, 27485575]; LYPD6 (IntAct) [PMID 27344019]; PPP3R1 (IntAct/BioGRID) [PMID 27107012].